Organism: Danio rerio
Source: Gene Ontology annotations
Aspect: biological process
Evidence codes: IBA biological aspect of ancestor

Genes annotated directly: involved in, IBA (4):
- entpd2a.2 (ectonucleoside triphosphate diphosphohydrolase 2a, tandem duplicate 2)
- entpd2b (ectonucleoside triphosphate diphosphohydrolase 2b)
- entpd4 (ectonucleoside triphosphate diphosphohydrolase 4)
- entpd8 (ectonucleoside triphosphate diphosphohydrolase 8)

GO term: ribonucleoside triphosphate catabolic process
The chemical reactions and pathways resulting in the breakdown of a ribonucleoside triphosphate, a compound consisting of a nucleobase linked to a ribose sugar esterified with triphosphate on the sugar.
Identifier: GO:0009203
Synonyms: ribonucleoside triphosphate breakdown; ribonucleoside triphosphate catabolism; ribonucleoside triphosphate degradation
Parent terms: is a nucleoside phosphate catabolic process
